Relations of Homo sapiens SELENOI in curated interaction databases, through Pathway Commons

SELENOI interacts with ACSL5 (BioGRID) [PMID 32296183]; APPBP2 (BioGRID) [PMID 25416956]; BCAR1 (BioGRID) [PMID 33001583]; CANX (BioGRID) [PMID 35271311]; CLPP (BioGRID) [PMID 32628020]; COIL (BioGRID) [PMID 34079125]; COPB2 (BioGRID) [PMID 35271311]; CSNK2B (BioGRID) [PMID 32296183]; ELAVL1 (BioGRID) [PMID 19322201]; EWSR1 (BioGRID/HPRD) [PMID 16189514]; MAPT (IntAct) [PMID 35063084]; MTDH (BioGRID) [PMID 22199357]; PPAT (IntAct/BioGRID) [PMID 21988832]; RAB2A (BioGRID) [PMID 35271311]; RIGI (BioGRID) [PMID 32513696]; TCTN3 (IntAct/BioGRID) [PMID 26638075]; TGOLN2 (BioGRID) [PMID 35696571]; TMED10 (BioGRID) [PMID 35271311]; TRIM25 (BioGRID) [PMID 29117863]; TRIM67 (BioGRID) [PMID 36215168]; VAPA (BioGRID) [PMID 35271311]; VAPB (BioGRID) [PMID 35271311].